RWDD3
Homo sapiens, miEAA, NPInter mature

microRNAs (25):
hsa-miR-10b-3p hsa-miR-1236-3p hsa-miR-1248 hsa-miR-136-3p hsa-miR-138-2-3p hsa-miR-141-3p hsa-miR-145-3p hsa-miR-200a-3p hsa-miR-205-3p hsa-miR-2115-3p hsa-miR-214-3p hsa-miR-302b-3p hsa-miR-302d-3p hsa-miR-3065-3p hsa-miR-335-3p hsa-miR-339-3p hsa-miR-376a-5p hsa-miR-4275 hsa-miR-4282 hsa-miR-483-3p hsa-miR-497-3p hsa-miR-511-5p hsa-miR-587 hsa-miR-626 hsa-miR-664a-3p
